# SURAMIN

Organism: Homo sapiens
Source: DGIdb

Targets (38):
- APEX1 (apurinic/apyrimidinic endodeoxyribonuclease 1): DTC
- CBX1 (chromobox 1): DTC
- CCNA2 (cyclin A2): NCI
- DDIT3 (DNA damage inducible transcript 3): NCI
- EHMT2 (euchromatic histone lysine methyltransferase 2): DTC
- FEN1 (flap structure-specific endonuclease 1): DTC
- FOLH1 (folate hydrolase 1): NCI
- FSHR (follicle stimulating hormone receptor): TTD
- GLS (glutaminase): DTC
- HPSE (heparanase): TTD
- HSD17B10 (hydroxysteroid 17-beta dehydrogenase 10): DTC
- IFNG (interferon gamma): NCI
- KMT2A (lysine methyltransferase 2A): DTC
- MC2R (melanocortin 2 receptor): NCI
- MPHOSPH8 (M-phase phosphoprotein 8): DTC
- NTRK1 (neurotrophic receptor tyrosine kinase 1): NCI
- P2RX3 (purinergic receptor P2X 3): inhibitor; GuideToPharmacology
- P2RY1 (purinergic receptor P2Y1): inhibitor; GuideToPharmacology
- P2RY11 (purinergic receptor P2Y11): inhibitor; GuideToPharmacology
- P2RY13 (purinergic receptor P2Y13): inhibitor; GuideToPharmacology
- P2RY2 (purinergic receptor P2Y2): inhibitor; GuideToPharmacology
- P2RY6 (pyrimidinergic receptor P2Y6): inhibitor; GuideToPharmacology
- PIK3CA (phosphatidylinositol-4,5-bisphosphate 3-kinase catalytic subunit alpha): NCI
- PIK3CB (phosphatidylinositol-4,5-bisphosphate 3-kinase catalytic subunit beta): NCI
- PIN1 (peptidylprolyl cis/trans isomerase, NIMA-interacting 1): DTC
- POLK (DNA polymerase kappa): DTC
- RECQL (RecQ like helicase): DTC
- RYR1 (ryanodine receptor 1): activator; GuideToPharmacology
- RYR2 (ryanodine receptor 2): activator; GuideToPharmacology
- SIRT1 (sirtuin 1): DTC
- SIRT3 (sirtuin 3): DTC
- SIRT5 (sirtuin 5): DTC
- SPINT1 (serine peptidase inhibitor, Kunitz type 1): NCI
- ST14 (ST14 transmembrane serine protease matriptase): NCI
- TDP1 (tyrosyl-DNA phosphodiesterase 1): DTC
- USP1 (ubiquitin specific peptidase 1): DTC
- USP2 (ubiquitin specific peptidase 2): DTC
- VDR (vitamin D receptor): DTC
